Organism: Homo sapiens
Source: ChEA3 tissue library, endocrine glands
Content: genes co-expressed with the factor in samples of this tissue

Co-expressed genes (300):
MOGAT3 SLC3A1 STK31 ST8SIA1 HNF4A HMGN1P14 UBTFL11 GDPGP1 TTPAL B3GAT2 PLD5 RP1-34L19.1 EEF1A1P31 TPH1 PCDHGA10 DDX4 LMOD3 CACNA1A KLRK1 RBFOX3 RP11-680E19.1 LYPD4 SINHCAFP3 RP11-43P5.1 CYP2C19
AC000367.1 NOG BNIP3P28 FZD7 MARCHF6 KCNH6 DPPA3 LLNLF-187D8.1 ESRRB RP11-462B18.1 PRRG3 RASGEF1B MYADML KCNJ15 ZNF490 GMFB AKAP5 CDC20B SPATA4 CNKSR2 DAW1 NCALD ZNF26 APOOL NOX4
DIS3L FGF23 NR6A1 KNL1 CCDC28A-AS1 USP8 DNAH3 TCL1B SLC25A48 CPEB1 HEPACAM RP11-38O23.4 KAT7 RP13-93L13.2 SENP7 MIXL1 FGF8 MYOG RNF168 SMIM31 RBM22P2 PDCD4 ZNG1E RP11-617J18.1 KCNJ2
FAM124A IL5RA TEX11 RP11-111M22.2 SEPTIN12 MAEL SCGB2A2 SCYL3 PPP5D1P ARID5B AC073055.2 FAM9C AIPL1 MYO15A GPR83 BUB1B RP11-113I24.1 HIF3A ITPRIPL1 RPS6KL1 KCNMB1 UBE2N HS3ST3B1 RPL23AP15 RP3-499B10.3
PHACTR1 DNAJB5P1 WIPF3 VRK3 BMPR1B AC005086.2 CFAP251 BUB3P1 BTN3A2 ZNF688 AC074019.2 FCRL2 ZNF302 SLC2A4 PLEKHA3 RPL12P13 EFNA5 LIN52 ADAMTS4 GPR35 HAUS3 ARHGAP42P5 CNDP1 BUB1 LRRC4C
SCN11A AL353898.1 ONECUT3 MOCS3 RPS6KA6 IL1RAPL1 RPSAP48 TTC17 RRN3P3 GPR85 MS4A10 RPGRIP1 RNF122 LPIN3 AFMID RP11-312J18.5 ZNF570 CELF4 MAFF ZNF345 AC008686.1 SCRG1 MTND4P6 RBM20 BACH2
C17orf75 SPEF2 RP11-324H7.1 LPAR4 MTND4P30 VENTX RP11-694O4.1 TNFRSF9 AC006509.7 ZNG1C SV2C IL10 MAST4 GFOD1 SLA2 PDGFA NPFFR1 DFFB BTBD7P1 STMP1 SLC7A14 RP11-484L7.1 LAMB4 PCDHB1 EXOSC6
CNKSR3 LPAR3 RP13-492C18.2 AK9 CEP41 TNFSF13B FAAP24 ARHGEF26 KHDC3L SSTR2 GALR1 DYDC1 CNOT9 PRR16 RP11-44M6.3 LIN28A SUSD5 ATAD3C CHST5 LIPH DEPDC4 SCAI CLDN11 SPINK9 SENP2
TPM4P1 CDIN1 DPPA4 RP11-257K9.8 GTF2H5 H2AC1 RHEBL1 DNAAF1 GPLD1 SENP5 GRIN3B CHMP4B PAX5 ZIM3 TRAPPC2 APOBEC3A SRGAP1 ZRANB3 SFI1 HS3ST1 METTL21A CTSV AC110926.4 GRIN2A ZNF566
MACC1 DNAJC28 EML6 HRG RP11-1016B18.1 GPM6A TBX6 ZNF708 CDH19 RP11-290O12.1 VSX2 HTATSF1P1 CARMIL1 SPIB SCIN CPAP GP2 EYA1 CRYZL1 TUBB8 LCMT2 TDRD12 SNX31 THAP5 PPM1K
OTC NUGGC VAV1 DPP6 CTD-2651B20.5 LUZP4 GRM3 PRAME PTGIR C10orf67 PLAG1 CASP14 GTF2H2C DNAH12 NDUFV3 ALG14 TBXA2R TADA2A IL12B FOXP1 MARCKSL1P2 UBXN2A AURKB MLLT3 ANKRD1
SALL4 THG1L AFG2A GBP1P1 KLLN USP9YP3 MYLK3 ANXA13 TTLL5 RP11-473P24.2 SP110 CCDC170 SYCP3 FSD1 ADGRD2 ANKS1B KCNJ3 GJD2 SLITRK5 ZNF546 PCDH9 NPAP1 FHIT SLC29A4 AC005281.1

Transcription factor: ZBTB8A (zinc finger and BTB domain containing 8A)
